Organism: Mus musculus
Source: Mouse Genome Informatics, Mammalian Phenotype annotations of single-gene genotypes

Genes whose perturbation gives this phenotype (18):
- Bdnf (brain derived neurotrophic factor): Bdnf<tm1Jae>/Bdnf<tm1Jae> PMID:9472042
- Cdkn1a (cyclin dependent kinase inhibitor 1A): Cdkn1a<tm1Tyj>/Cdkn1a<tm1Tyj> PMID:15067031
- C3 (complement component 3): C3<tm1Crr>/C3<tm1Crr> PMID:26400934
- Msx1 (msh homeobox 1): Msx1<tm1Bero>/Msx1<tm1Bero> PMID:15743757
- Npffr1 (neuropeptide FF receptor 1): Npffr1<tm1Lex>/Npffr1<tm1Lex> PMID:24823392
- Jag1 (jagged 1): Jag1<Ndr>/Jag1<Ndr> PMID:20081190
- Pitx3 (paired-like homeodomain transcription factor 3): Pitx3<tm1Mli>/Pitx3<tm1Mli> PMID:15950611
- Dscam (DS cell adhesion molecule): Dscam<tm1.1Kzy>/Dscam<tm1.1Kzy> PMID:19261893
- Phox2a (paired-like homeobox 2a): Phox2a<tm1.1Sgu>/Phox2a<tm1.1Sgu> PMID:21752929
- Ngfr (nerve growth factor receptor (TNFR superfamily, member 16)): Ngfr<tm1Jae>/Ngfr<tm1Jae> PMID:17934455
- Arhgap11a (Rho GTPase activating protein 11A): Arhgap11a<em2(ARHGAP11B)Wbh>/Arhgap11a<+> PMID:33938018
- Mapt (microtubule-associated protein tau): Mapt<tm2.1(RHOA*)Klt>/Mapt<+> PMID:20335457
- Cux2 (cut-like homeobox 2): Cux2<tm1.1Nieto>/Cux2<tm1.1Nieto> PMID:18033766
- Pantr2 (POU domain, class 3, transcription factor 3 adjacent noncoding transcript 2): Pantr2<tm1Vlcg>/Pantr2<tm1Vlcg> PMID:24381249
- Lmx1b (LIM homeobox transcription factor 1 beta): Lmx1b<tm1Rjo>/Lmx1b<tm1Rjo> PMID:21752929
- Dll1 (delta like canonical Notch ligand 1): Dll1<tm1Gos>/Dll1<tm1Gos> PMID:20081190
- Spp1 (secreted phosphoprotein 1): Spp1<tm1Blh>/Spp1<tm1Blh> PMID:17188882
- Sqstm1 (sequestosome 1): Sqstm1<tm1Keta>/Sqstm1<tm1Keta> PMID:24027277

Further genes annotated to more specific terms (56):
- Fgfr3 (fibroblast growth factor receptor 3)
- Chrng (cholinergic receptor, nicotinic, gamma polypeptide)
- Lrrn1 (leucine rich repeat protein 1, neuronal)
- Cdkn1b (cyclin dependent kinase inhibitor 1B)
- Dscaml1 (DS cell adhesion molecule like 1)
- Cm (coloboma deletion region)
- Crsl
- Chrna1 (cholinergic receptor nicotinic alpha 1 subunit)
- Bax (BCL2-associated X protein)
- Gdf11 (growth differentiation factor 11)
- Six1 (sine oculis-related homeobox 1)
- Atp2b2 (ATPase, Ca++ transporting, plasma membrane 2)
- Map3k1 (mitogen-activated protein kinase kinase kinase 1)
- Ptk7 (PTK7 protein tyrosine kinase 7)
- Islr2 (immunoglobulin superfamily containing leucine-rich repeat 2)
- Neurod1 (neurogenic differentiation 1)
- Pou4f2 (POU domain, class 4, transcription factor 2)
- Mapk8 (mitogen-activated protein kinase 8)
- Epor (erythropoietin receptor)
- Nkx2-2 (NK2 homeobox 2)
- Unc5a (unc-5 netrin receptor A)
- Nog (noggin)
- Atoh7 (atonal bHLH transcription factor 7)
- Ptf1a (pancreas specific transcription factor, 1a)
- Chat (choline O-acetyltransferase)
- Spry2 (sprouty RTK signaling antagonist 2)
- Ncam1 (neural cell adhesion molecule 1)
- Nrl (neural retina leucine zipper gene)
- Slc18a3 (solute carrier family 18 (vesicular monoamine), member 3)
- Fyn (Fyn proto-oncogene, Src family tyrosine kinase)
- Hes5 (hes family bHLH transcription factor 5)
- Foxn4 (forkhead box N4)
- Notch1 (notch 1)
- Jag2 (jagged 2)
- Ift122 (intraflagellar transport 122)
- Cacna1a (calcium channel, voltage-dependent, P/Q type, alpha 1A subunit)
- Eya1 (EYA transcriptional coactivator and phosphatase 1)
- Emx2 (empty spiracles homeobox 2)
- Barhl2 (BarH like homeobox 2)
- Gfi1 (growth factor independent 1 transcription repressor)
- Fgfr1 (fibroblast growth factor receptor 1)
- Nr2f1 (nuclear receptor subfamily 2, group F, member 1)
- Hes1 (hes family bHLH transcription factor 1)
- Nkx2-9 (NK2 homeobox 9)
- Pdcd1 (programmed cell death 1)
- Chd7 (chromodomain helicase DNA binding protein 7)
- Rorb (RAR-related orphan receptor beta)
- Vangl2 (VANGL planar cell polarity 2)
- Crybb2 (crystallin, beta B2)
- Gphn (gephyrin)
- Gsdme (gasdermin E)
- Prph2 (peripherin 2)
- Kif5c (kinesin family member 5C)
- Kcnj6 (potassium inwardly-rectifying channel, subfamily J, member 6)
- Panx1 (pannexin 1)
- Mbd4 (methyl-CpG binding domain protein 4)

Phenotype: increased neuron number
greater than normal numbers of the cells of the nervous system that receive, conduct, and transmit impulses
Identifier: MP:0008947
Parent terms: is a abnormal neuron number
Child terms with annotated genes: increased Purkinje cell number (3); increased motor neuron number (12); increased sensory neuron number (43); increased cerebellar granule cell number (1); increased hippocampus pyramidal cell number (2)
